PDGFRB
Homo sapiens, Harmonizome dataset Kinase Library Tyrosine Kinome Atlas

platelet-derived growth factor receptor, beta polypeptide. This gene encodes a cell surface tyrosine kinase receptor for members of the platelet-derived growth factor family. These growth factors are mitogens for cells of mesenchymal origin. The identity of the growth factor bound to a receptor monomer determines whether the functional receptor is a homodimer or a heterodimer, composed of both platelet-derived growth factor receptor alpha and beta polypeptides. This gene is flanked on chromosome 5 by the genes for granulocyte-macrophage colony-stimulating factor and macrophage-colony stimulating factor receptor; all three genes may be implicated in the 5-q syndrome. A translocation between chromosomes 5 and 12, that fuses this gene to that of the translocation, ETV6, leukemia gene, results in chronic myeloproliferative disorder with eosinophilia. [provided by RefSeq, Jul 2008] (NCBI Entrez Gene Database, 5159)

Set type: kinase
Association: substrate-kinase associations from high-thorughput and low-thoroughput phosphoproteomics data
Measurement: protein expression by mass spectrometry

Genes (100):
FCHO1 ATXN1 EIF3I SHROOM1 SEC14L2 SEC14L3 GTF2F2 FKBP5 EIF1 EIF1B THRB FZD2 ITSN1 SH2D3C CNOT9 NDUFS6 NDUFB10 LRBA MYL12B DLG3 TRPV2 EGR1 USP31 WWP2 ARHGAP30
TRIOBP SIPA1L1 CHAF1B GRAMD4 TPRN PLPPR4 SYNCRIP ESYT2 DDX46 RASA3 SH2D1B PTBP3 TERB1 DLG2 DDX39A ARHGEF40 PM20D2 HYAL2 PRUNE2 DDX39B CLDN4 RPL8 KCNN1 FPR2 ALOX5
GIMAP4 IL7R PPP2R5E RFTN1 AKAP9 SNU13 PPP2CA IRS4 CUL3 DNAJC2 LHX3 SLC39A3 KLHDC3 KAT2A NOP56 CHRM2 TGOLN2 CORO1C TCF25 EML4 STARD13 KIF20A CMKLR1 SOCS6 MREG
CEP170B TLK1 CLDN1 MCC ERCC6L MIS18BP1 GTF2E1 NDC80 PA2G4 MND1 RAD52 CD3D ZCCHC3 NIPSNAP1 HCST CCR5 CHRNB1 GSDMD SLC7A6 ABCC2 TWSG1 MUC16 SLC4A8 TRPC6 C12orf75
